Set: ELLAGIC ACID
Species: Homo sapiens
Database: Harmonizome dataset DGIdb Drug Targets 2026
Description: An organic heterotetracyclic compound resulting from the formal dimerisation of gallic acid by oxidative aromatic coupling with intramolecular lactonisation of both carboxylic acid groups of the resulting biaryl. It is found in many fruits and vegetables, including raspberries, strawberries, cranberries, and pomegranates. (Chemical Entities of Biological Interest Ontology, CHEBI_4775)
Link: https://dgidb.org/results?searchType=drug&searchTerms=ELLAGIC ACID
Set type: drug
Association: protein-drug associations by data aggregation and curation
Measurement: association by data aggregation

Genes (27):
HSPA8, USP2, HBB, CBFB, RUNX1, TDP1, GLS, BLM, RECQL, POLH, APEX1, POLB, PLK1, MAPK1, FEN1, POLI, SMAD3, HPGD, POLK, KDM4E, BAZ2B, HSD17B10, KDM4A, MAPT, CYP2C19,
VDR, EHMT2
